GO term: peptidyl-lysine 5-dioxygenase activity
Species: Bos taurus
Database: Gene Ontology annotations
Description: Catalysis of the reaction: L-lysyl-[protein] + 2-oxoglutarate + O2 = (5S)-5-hydroxy-L-lysyl-[protein] + succinate + CO2.
Identifier: GO:0070815
Synonyms: peptide-lysine 5-dioxygenase activity; protein lysine hydroxylase activity
Parent terms: is a 2-oxoglutarate-dependent dioxygenase activity; is a catalytic activity, acting on a protein
Aspect: molecular function
Evidence codes: IEA electronic annotation; ISS sequence or structural similarity

Genes annotated directly (1):
- JMJD6 (jumonji domain containing 6, arginine demethylase and lysine hydroxylase): enables, ISS; IEA
